Organism: Escherichia coli K-12
Source: Gene Ontology annotations
Aspect: molecular function
Evidence codes: IBA biological aspect of ancestor; IDA direct assay; IEA electronic annotation

Genes annotated directly (1):
- hldE: enables, IDA PMID:11751812; IEA; IBA

GO term: heptose 7-phosphate kinase activity
Catalysis of the reaction: D-alpha,beta-D-heptose-7-phosphate + ATP = D-beta-D-heptose-1,7-bisphosphate + ADP.
Identifier: GO:0033785
Synonyms: D-alpha,beta-D-heptose 7-phosphate 1-kinase activity
Parent terms: is a carbohydrate kinase activity
